Organism: Homo sapiens
Source: CellMarker 2.0
Tissue: Bone marrow
Condition: Underlying hematologic malignancy

Marker genes (1):
- CD45RA: experiment (PMID 30262565)

Cell type: Terminally differentiated effector memory CD4+ T cell, Bone marrow, Underlying hematologic malignancy
Papers: T-cell receptor-α repertoire of CD8+ T cells following allogeneic stem cell transplantation using next-generation sequencing. Haematologica 2019 (PMID 30262565)
